# WP_LEPTIN_INSULIN_SIGNALING_OVERLAP

Organism: Mus musculus
Source: MSigDB 2026.2.Mm, WikiPathways

Leptin insulin signaling overlap

Members (18):
Socs1 Irs3 Socs3 Socs2 Pdpk1 Insr Pik3r3 Irs1 Lep Lepr Irs2 Akt1 Stat3 Ins1 Pik3cg Dgkz Jak2 Irs4

Exact source: WP578
